Organism: Homo sapiens
Source: Harmonizome dataset DGIdb Drug Targets 2026
Set type: drug
Association: protein-drug associations by data aggregation and curation
Measurement: association by data aggregation

Genes (10):
- CFLAR (CASP8 and FADD like apoptosis regulator)
- CDH1 (cadherin 1)
- KMT2D (lysine methyltransferase 2D)
- FST (follistatin)
- KLK3 (kallikrein related peptidase 3)
- CYP2B6 (cytochrome P450 family 2 subfamily B member 6)
- BAX (BCL2 associated X, apoptosis regulator)
- HLA-DRB1 (major histocompatibility complex, class II, DR beta 1)
- AR (androgen receptor)
- VDR (vitamin D receptor)

Set: BICALUTAMIDE
A sulfone that is an oral non-steroidal antiandrogen used in the treatment of prostate cancer and hirsutism. (Chemical Entities of Biological Interest Ontology, CHEBI_3090)
Link: https://dgidb.org/results?searchType=drug&searchTerms=BICALUTAMIDE
